mosaic variegated aneuploidy syndrome 4
Homo sapiens, Alliance of Genome Resources disease annotations

A mosaic variegated aneuploidy syndrome that is characterized by mosaic aneuploidy, patients have microcephaly, mild developmental delay, and mild maculopathy and that has material basis in compound heterozygous mutation in the CENATAC gene on chromosome 11q23.

Identifier: DOID:0060981
Synonyms: MVA4
Parent terms: is a autosomal recessive disease; is a mosaic variegated aneuploidy syndrome
Evidence codes: IAGP association of genotype and phenotype

Associated genes (1):
- CENATAC (centrosomal AT-AC splicing factor): implicated, IAGP
